# UGGACGG

Organism: Homo sapiens
Source: miEAA, miRBase Seed family mature

microRNAs (1):
hsa-miR-4804-5p
